Organism: Drosophila melanogaster
Source: FlyEnrichr library GO Biological Process GeneRIF Predicted zscore
Set type: genes predicted for the term from their co-expression with genes already linked to it

Genes (24):
- atms (antimeros)
- boca (boca)
- CSN6 (COP9 signalosome subunit 6)
- DCTN2-p50 (Dynactin 2, p50 subunit)
- eca (eclair)
- HDAC3 (Histone deacetylase 3)
- JMJD6 (Jumonji domain containing 6)
- kri (krishah)
- Mocs2B (Molybdenum cofactor synthesis 2B)
- MRG15 (MORF-related gene 15)
- Nf-YB (Nuclear factor Y-box B)
- Papst2 (PAPS transporter 2)
- pch2 (pachytene checkpoint 2)
- Pgam5 (Phosphoglycerate mutase 5)
- Prp19 (Pre-RNA processing factor 19)
- Psn (Presenilin)
- rumi (rumi)
- Sce (Sex combs extra)
- Snr1 (Snf5-related 1)
- Su(fu) (Suppressor of fused)
- Tbp (TATA binding protein)
- Torsin (torsin)
- Uba3 (Ubiquitin-like activating enzyme 3)
- Wdr82 (WD repeat domain 82)

Gene set: lipid glycosylation (GO:0030259)
